Organism: Gallus gallus
Source: Gene Ontology annotations
Aspect: molecular function
Evidence codes: IBA biological aspect of ancestor; IEA electronic annotation

Genes annotated directly (3):
- ACY1: enables, IEA; IBA
- CAT (catalase): enables, IEA
- PM20D1 (peptidase M20 domain containing 1): enables, IEA

GO term: aminoacylase activity
Catalysis of the reaction: an N-acyl-L-amino acid + H2O = a carboxylate + an L-amino acid.
Identifier: GO:0004046
Parent terms: is a hydrolase activity, acting on carbon-nitrogen (but not peptide) bonds, in linear amides
